# endothelial cell proliferation

Organism: Xenopus tropicalis
Source: Gene Ontology annotations
Aspect: biological process
Evidence codes: IBA biological aspect of ancestor; IEA electronic annotation; ISS sequence or structural similarity

The multiplication or reproduction of endothelial cells, resulting in the expansion of a cell population. Endothelial cells are thin flattened cells which line the inside surfaces of body cavities, blood vessels, and lymph vessels, making up the endothelium.

Genes annotated directly (5):
- loxl2 (lysyl oxidase like 2): acts upstream of or within, ISS
- prok2 (prokineticin 2): involved in, IBA
- tek (TEK receptor tyrosine kinase): involved in, IBA
- LOC116407955 (uncharacterized LOC116407955): acts upstream of or within, IEA
- LOC733566 (oocyte zinc finger protein XlCOF29-like): acts upstream of or within, IEA

Further genes annotated to more specific terms (1):
- tgfbr1 (transforming growth factor beta receptor I)

Identifier: GO:0001935
Parent terms: is a epithelial cell proliferation
Child terms with annotated genes: vascular endothelial cell proliferation (1)
